increased dn3 thymocyte number
Mus musculus (genes given as human orthologs), Harmonizome dataset MPO Gene-Phenotype Associations

increased number of thymocytes that have the cell surface marker phenotype CD4-negative, CD8-negative, CD44-positive, and CD25-negative and expressing the T cell receptor beta-chain in complex with the pre-T cell receptor alpha chain. (Mammalian Phenotype Ontology, MP_0010133)

Link: http://www.informatics.jax.org/searches/Phat.cgi?id=MP:0010133
Set type: phenotype
Association: gene-phenotype associations from phenotyping studies of knockout mice
Measurement: association by various assays depending on phenotype

Genes (7):
- CD3E (CD3 epsilon subunit of T-cell receptor complex)
- CDK6 (cyclin dependent kinase 6)
- PTCRA (pre T cell antigen receptor alpha)
- RAG2 (recombination activating 2)
- RNF168 (ring finger protein 168)
- SYK (spleen associated tyrosine kinase)
- VAV1 (vav guanine nucleotide exchange factor 1)
